Compound: CHF-6523
Species: Homo sapiens
Database: Probes & Drugs

Targets (4):
- PIK3CG (phosphatidylinositol-4,5-bisphosphate 3-kinase catalytic subunit gamma): biochemical pActivity 7.05
- PIK3CA (phosphatidylinositol-4,5-bisphosphate 3-kinase catalytic subunit alpha): biochemical pActivity 6.66
- PIK3CD (phosphatidylinositol-4,5-bisphosphate 3-kinase catalytic subunit delta): inhibitor; biochemical pActivity 8.91
- PIK3CB (phosphatidylinositol-4,5-bisphosphate 3-kinase catalytic subunit beta): biochemical pActivity 7.26
